ketamine
Homo sapiens, DSigDB

Evidence: approved drug, PubChem bioassay activity

Targets (4):
- GRIN1 (glutamate ionotropic receptor NMDA type subunit 1): IC50 1.25893 uM; IC50 3.2 uM; IC50 5.01187 uM; IC50 6.1 uM
- GRIN2A (glutamate ionotropic receptor NMDA type subunit 2A): IC50 1.25893 uM; IC50 6.1 uM
- TTR (transthyretin)
- GRIN2B (glutamate ionotropic receptor NMDA type subunit 2B): IC50 3.2 uM; IC50 5.01187 uM
